polycystic kidney disease
Caenorhabditis elegans, Alliance of Genome Resources disease annotations

A cystic kidney disease that is characterized by the growth of fluid-filled cysts in the kidneys that reduces kidney function and may lead to kidney failure.

Identifier: DOID:0080322
Synonyms: polycystic kidney; polycystic kidney diseases; polycystic kidneys; polycystic renal disease; polycystic renal diseases
Parent terms: is a cystic kidney disease; is a Multiple Abnormalities
Child terms with annotated genes: Meckel syndrome 1 (1); Meckel syndrome 2 (1); Meckel syndrome 3 (1); Meckel syndrome 5 (1); Meckel syndrome 6 (1); Meckel syndrome 13 (1); autosomal recessive polycystic kidney disease (16); autosomal dominant polycystic kidney disease (31)
Evidence codes: IEA electronic annotation; IMP mutant phenotype

Associated genes (37):
- osm-1 (Intraflagellar transport protein osm-1): implicated via orthology, IEA based on ift172 (Dre)
- srp-2 (Serpin domain-containing protein): implicated via orthology, IEA based on Agt (Rno)
- cpr-3 (Cathepsin B-like cysteine proteinase 3): marker via orthology, IEA based on Ctsb (Rno)
- mlt-2 (ANK_REP_REGION domain-containing protein): implicated via orthology, IEA based on Anks6 (Rno)
- stam-1 (Signal transducing adapter molecule 1): implicated, IMP (ok406) PMID:17581863
- hif-1 (Hypoxia-inducible factor 1;PAS domain-containing protein): marker via orthology, IEA based on Epas1 (Rno), Hif1a (Rno)
- let-767 (Very-long-chain 3-oxooacyl-coA reductase let-767): implicated via orthology, IEA based on IFA38 (Sce)
- dhs-5 (putative oxidoreductase dhs-5): implicated via orthology, IEA based on IFA38 (Sce)
- gsa-1 (Guanine nucleotide-binding protein G(s) subunit alpha): marker via orthology, IEA based on Gnas (Rno)
- stdh-4 (Putative steroid dehydrogenase 4;Steroid dehydrogenase): implicated via orthology, IEA based on IFA38 (Sce)
- F32H5.1 (Peptidase C1A papain C-terminal domain-containing protein): marker via orthology, IEA based on Ctsb (Rno)
- W07B8.4 (Peptidase C1A papain C-terminal domain-containing protein): marker via orthology, IEA based on Ctsb (Rno)
- srp-6 (Serpin domain-containing protein): implicated via orthology, IEA based on Agt (Rno)
- cpr-2 (Peptidase C1A papain C-terminal domain-containing protein): marker via orthology, IEA based on Ctsb (Rno)
- aagr-4 (Glycoside hydrolase family 31 N-terminal domain-containing protein): implicated via orthology, IEA based on GANAB (Hsa)
- stdh-3 (Putative steroid dehydrogenase 3): implicated via orthology, IEA based on IFA38 (Sce)
- klp-20 (Kinesin-like protein klp-20): implicated via orthology, IEA based on Kif3a (Mmu)
- cpr-9 (Peptidase C1A papain C-terminal domain-containing protein): marker via orthology, IEA based on Ctsb (Rno)
- aagr-3 (Glucosidase II subunit alpha): implicated via orthology, IEA based on GANAB (Hsa)
- cpr-6 (Cathepsin B-like cysteine proteinase 6): marker via orthology, IEA based on Ctsb (Rno)
- tub-1 (Tubby protein homolog 1): implicated via orthology, IEA based on Tulp3 (Mmu)
- sod-1 (Superoxide dismutase): marker via orthology, IEA based on Sod1 (Rno)
- bec-1 (Beclin homolog): marker via orthology, IEA based on Becn1 (Rno)
- pkd-2 (Polycystin-2): implicated via orthology, IEA based on PKD2 (Hsa), pkd2 (Dre)
- stdh-1 (Putative steroid dehydrogenase 1): implicated via orthology, IEA based on IFA38 (Sce)
- cpr-1 (Gut-specific cysteine proteinase): marker via orthology, IEA based on Ctsb (Rno)
- cpr-4 (Cathepsin B-like cysteine proteinase 4): marker via orthology, IEA based on Ctsb (Rno)
- stdh-2 (Putative steroid dehydrogenase 2): implicated via orthology, IEA based on IFA38 (Sce)
- hda-6 (Histone deacetylase 6;UBP-type domain-containing protein;histone deacetylase): implicated via orthology, IEA based on Hdac6 (Rno)
- sex-1 (Steroid hormone receptor family member cnr14): implicated via orthology, IEA based on Pparg (Rno)
- sod-5 (Superoxide dismutase): marker via orthology, IEA based on Sod1 (Rno)
- srp-7 (Serpin domain-containing protein): implicated via orthology, IEA based on Agt (Rno)
- srp-8 (Serpin domain-containing protein): implicated via orthology, IEA based on Agt (Rno)
- sqv-6 (Xylosyltransferase sqv-6;protein xylosyltransferase): implicated via orthology, IEA based on Xylt2 (Mmu)
- cpr-5 (Cathepsin B-like cysteine proteinase 5): marker via orthology, IEA based on Ctsb (Rno)
- let-363 (Target of rapamycin homolog): marker via orthology, IEA based on Mtor (Rno)
- cpr-8 (Peptidase C1A papain C-terminal domain-containing protein): marker via orthology, IEA based on Ctsb (Rno)

Further genes annotated to more specific terms (41):
fln-1, dnj-20, rsks-1, akt-1, che-11, age-1, ZK563.2, cdc-25.4, klp-6, mks-1, cyp-29A3, nekl-1, mks-2, mks-5, sta-1, lrp-1, tmem-107, arl-3, F56C11.3, algn-5, algn-9, cki-2, T24D5.4, cdc-25.3, bcc-1,
osm-5, R04A9.7, wts-1, mks-3, ensh-1, abts-4, cdc-25.1, mks-6, acn-1, nekl-2, unc-30, zmp-5, akt-2, pat-2, lov-1, K03B8.6
